LINC00312 (Homo sapiens): relations recorded in curated interaction databases

LINC00312 interacts with ESR1 (IntAct/HPRD) [PMID 15474036]; SRPK1 (IntAct) [PMID 23602568].